ZIM2 (Homo sapiens): relations recorded in MSigDB transcription factor motif sets

ZIM2 has its expression controlled by ATF2; ATF3; CREB1; E2F1; E2F4; JUN; RB1; SP1; TFDP1; TFDP2; TLX2; YY1.